Organism: Homo sapiens
Source: DisGeNET, all sources
Class: Pathologic Function

Score 0.3 or more (71):
AHR BCL2 CASP8 CD86 CD44 CCR1 CRHR1 CCN2 CTSS CYP1A1 CYP1B1 AKR1C2 DDIT3 DEFB1 NQO1 DUSP1 FABP4 FLG MLANA FTH1 G6PD GLB1 GCLC CXCR3 GSR
GSS GSTP1 NRG1 HLA-DMA HMOX1 HSPB1 HSP90AA1 IGFBP2 IGFBP6 IL18 ING1 KRT2 KRT4 KRT10 LCN2 MMP8 MMP10 NQO2 OSM PI3 PSMD12 S100A8 SAA1 SERPINB3 SERPINB4
SOD1 SOD3 TLR4 TPSAB1 TXN TXNRD1 VEGFA PIR TNFSF9 CLDN1 CXCL14 PRDX6 HDAC4 CCL27 KIF2C SLC7A11 STOML2 TLR8 UGT1A6 UGT1A1 AKR1B10

Disease: Contact hypersensitivity
UMLS: C0162351
